# Shwachman-Diamond syndrome

Organism: Caenorhabditis elegans
Source: Alliance of Genome Resources disease annotations
Evidence codes: IEA electronic annotation

A syndrome characterized by exocrine pancreatic insufficiency, bone marrow failure and skeletal abnormalities.

Associated genes (7):
- eif-6 (Eukaryotic translation initiation factor 6): implicated via orthology, IEA based on TIF6 (Sce)
- F21D5.7 (Signal recognition particle 54 kDa protein): implicated via orthology, IEA based on srp54 (Dre)
- K10C3.5 (Elongation factor-like 1;Tr-type G domain-containing protein): implicated via orthology, IEA based on EFL1 (Hsa), RIA1 (Sce)
- lpd-7 (Pescadillo homolog): implicated via orthology, IEA based on pes1 (Dre)
- rpl-3 (Large ribosomal subunit protein uL3): implicated via orthology, IEA based on rpl3 (Dre)
- sbds-1 (Ribosome maturation protein SBDS): implicated via orthology, IEA based on SBDS (Hsa); IEA based on SBDS (Hsa), SDO1 (Sce), Sbds (Dme), Sbds (Mmu), sbds (Dre)
- srp-2 (Serpin domain-containing protein): implicated via orthology, IEA based on Serpini2 (Mmu)

Identifier: DOID:0060479
Synonyms: congenital lipomatosis of pancreas; metaphyseal chondrodysplasia, Shwachman type; pancreatic insufficiency and bone marrow dysfunction; SDS; SDS1; Shwachman-Bodian-Diamond syndrome
Parent terms: is a metaphyseal dysplasia; is a exocrine pancreatic insufficiency; is a lipomatosis; is a Congenital Bone Marrow Failure Syndromes
